Organism: Homo sapiens
Source: Human Phenotype Ontology gene annotations

Genes with this phenotype in their diseases (13):
- NR0B1 (nuclear receptor subfamily 0 group B member 1): 46,XY complete gonadal dysgenesis (ORPHA:242, very frequent)
- MAP3K1 (mitogen-activated protein kinase kinase kinase 1): 46,XY complete gonadal dysgenesis (ORPHA:242, very frequent)
- NR5A1 (nuclear receptor subfamily 5 group A member 1): 46,XY complete gonadal dysgenesis (ORPHA:242, very frequent)
- DHH (desert hedgehog signaling molecule): 46,XY complete gonadal dysgenesis (ORPHA:242, very frequent); 46,XY gonadal dysgenesis-motor and sensory neuropathy syndrome (ORPHA:168563, very frequent)
- SOX9 (SRY-box transcription factor 9): 46,XY sex reversal 10 (OMIM:616425, 2/5); 46,XY complete gonadal dysgenesis (ORPHA:242, very frequent)
- DMRT1 (doublesex and mab-3 related transcription factor 1): 46,XY complete gonadal dysgenesis (ORPHA:242, very frequent)
- DHX37 (DEAH-box helicase 37): 46,XY complete gonadal dysgenesis (ORPHA:242, very frequent)
- TSPYL1 (TSPY like 1): sudden infant death-dysgenesis of the testes syndrome (OMIM:608800)
- ARX (aristaless related homeobox): intellectual disability, X-linked, with or without seizures, ARX-related (OMIM:300419, 3/3)
- SRY (sex determining region Y): 46,XY complete gonadal dysgenesis (ORPHA:242, very frequent)
- GATA4 (GATA binding protein 4): testicular anomalies with or without congenital heart disease (OMIM:615542)
- WT1 (WT1 transcription factor): 46,XY complete gonadal dysgenesis (ORPHA:242, very frequent)
- CBX2 (chromobox 2): 46,XY complete gonadal dysgenesis (ORPHA:242, very frequent)

Phenotype: Dysplastic testis
A descriptive term denoting a developmental anomaly of the male gonad characterized by architectural disorganization of the testicular parenchyma, which may include irregular or poorly formed seminiferous tubules, a thinned tunica albuginea, and increased or fibrotic interstitial tissue. Macroscopically, the testis may range from near-normal in size and appearance to a small, firm, or streak-like structure.
Identifier: HP:0008733
Synonyms: Dysplastic testes
Parent terms: is a Abnormal testis morphology
